Organism: Macaca mulatta
Source: Gene Ontology annotations
Aspect: biological process
Evidence codes: IBA biological aspect of ancestor; IEA electronic annotation

Genes annotated directly (3):
- CASQ2 (calsequestrin 2): involved in, IBA; IEA
- FKBP1A (FKBP prolyl isomerase 1A): involved in, IBA
- FKBP1B (FKBP prolyl isomerase 1B): involved in, IBA; IEA

Genes annotated directly: involved in, IEA (7):
ANK2 CALM1 CALM2 CALM3 CLIC2 GSTM4 RYR2

GO term: regulation of cardiac muscle contraction by regulation of the release of sequestered calcium ion
Any process that modulates the frequency, rate or extent of cardiac muscle contraction via the regulation of the release of sequestered calcium ion by sarcoplasmic reticulum into cytosol. The sarcoplasmic reticulum is the endoplasmic reticulum of striated muscle, specialised for the sequestration of calcium ions that are released upon receipt of a signal relayed by the T tubules from the neuromuscular junction.
Identifier: GO:0010881
Parent terms: is a regulation of release of sequestered calcium ion into cytosol by sarcoplasmic reticulum; is a regulation of cardiac muscle contraction by calcium ion signaling
